Organism: Homo sapiens
Source: Probes & Drugs

Targets (8):
- ALDH1A1 (aldehyde dehydrogenase 1 family member A1): biochemical pActivity 4.4
- CYP1A2 (cytochrome P450 family 1 subfamily A member 2): biochemical pActivity 4.4
- FFP: biochemical pActivity 4.35
- GRM1 (glutamate metabotropic receptor 1): partial agonist; biochemical pActivity 4.17
- GRM5 (glutamate metabotropic receptor 5): partial agonist; biochemical pActivity 5.0
- IMPA1 (inositol monophosphatase 1): biochemical pActivity 7.8
- KDM4E (lysine demethylase 4E): biochemical pActivity 4.62
- MAPT (microtubule associated protein tau): biochemical pActivity 4.5

Compound: (S)-3-HYDROXYPHENYLGLYCINE
